Organism: Homo sapiens
Source: GenCC gene-disease validity submissions

Genes (1):
- AARS2 (alanyl-tRNA synthetase 2, mitochondrial): moderate (autosomal recessive, Ambry Genetics); strong (autosomal recessive, Labcorp Genetics (formerly Invitae)) PMID:21549344 PMID:25058219; supportive (autosomal recessive, Orphanet) PMID:21549344; strong (autosomal recessive, PanelApp Australia) PMID:21549344 PMID:24808023

Disease: combined oxidative phosphorylation defect type 8
Identifier: MONDO:0013570
